phosphomevalonate kinase activity
Bos taurus, Gene Ontology annotations

Catalysis of the reaction: (R)-5-phosphomevalonate + ATP = (R)-5-diphosphomevalonate + ADP + H+.

Identifier: GO:0004631
Parent terms: is a kinase activity; is a phosphotransferase activity, phosphate group as acceptor
Aspect: molecular function
Evidence codes: IBA biological aspect of ancestor; IEA electronic annotation; ISS sequence or structural similarity

Genes annotated directly (1):
- PMVK (phosphomevalonate kinase): enables, IEA; ISS; IBA
